Organism: Schizosaccharomyces pombe
Source: Gene Ontology annotations
Aspect: molecular function
Evidence codes: IMP mutant phenotype

Genes annotated directly (1):
- abc3 (multi drug resistance-associated protein abc3): enables, IMP (part of heme export from vacuole to cytoplasm) PMID:28193844

GO term: ABC-type heme transporter activity
Catalysis of the reaction: ATP + H2O + heme(in) = ADP + phosphate + heme(out).
Identifier: GO:0015439
Synonyms: ATP-dependent heme transmembrane transporter activity; haem-transporting ATPase activity; heme-transporting ATPase activity
Parent terms: is a heme transmembrane transporter activity; is a ABC-type transporter activity
